Organism: Homo sapiens
Source: Enrichr library Jensen DISEASES
Set type: genes associated with a disease
Resource: http://diseases.jensenlab.org/

Genes (11):
- RAPH1 (Ras association (RalGDS/AF-6) and pleckstrin homology domains 1)
- KIDINS220 (kinase D interacting substrate 220)
- TXNDC12 (thioredoxin domain containing 12)
- FBLN5 (fibulin 5)
- QPRT (quinolinate phosphoribosyltransferase)
- GPR4 (G protein-coupled receptor 4)
- DYM (dymeclin)
- GPR65 (G protein-coupled receptor 65)
- TADA3 (transcriptional adaptor 3)
- FREM1 (FRAS1 related extracellular matrix 1)
- SYMPK (symplekin scaffold protein)

Gene list: Rectal prolapse
